Hypogonadotropic Hypogonadism 26 with or without Anosmia
Rattus norvegicus, Rat Genome Database disease ontology annotations

Characterized by micropenis and cryptorchidism at birth in male patients, and absent puberty and anosmia in male or female patients. Caused by heterozygous mutation in the TCF12 gene on chromosome 15q21.

Identifier: DOID:9002666
Synonyms: HH26
Parent terms: is a hypogonadotropic hypogonadism
Evidence codes: ISO sequence orthology

Genes annotated directly (1):
- Tcf12 (transcription factor 12): ISO from OMIM; ISO from ClinVar PMID:23354436
